ELOVL5 (Homo sapiens): relations recorded in MSigDB transcription factor motif sets

ELOVL5 has its expression controlled by ATF1; ATF2; ATF3; ATF4; CREB1; E4F1; ELF2; GABPA; GABPB2; HSF1; HSF2; JUN; MEIS1; MYC; PAX3; SMAD4; SPI1; SREBF1.